mitochondrial FAD transmembrane transport
Bos taurus, Gene Ontology annotations

The process in which FAD is transported across a mitochondrial membrane, into or out of the mitochondrion.

Identifier: GO:1990548
Parent terms: is a FAD transmembrane transport
Aspect: biological process
Evidence codes: IEA electronic annotation

Genes annotated directly (1):
- SLC25A32 (solute carrier family 25 member 32): involved in, IEA
